# I-SMAD binding (GO:0070411)

Organism: Homo sapiens
Source: miEAA, GO Annotations indirect mature

microRNAs (424):
hsa-miR-490-3p, hsa-miR-149-3p, hsa-miR-30c-2-3p, hsa-miR-513a-5p, hsa-miR-181a-5p, hsa-miR-4765, hsa-miR-224-5p, hsa-let-7b-3p, hsa-miR-100-5p, hsa-miR-4287, hsa-miR-216b-5p, hsa-miR-107, hsa-miR-21-5p, hsa-miR-98-5p, hsa-miR-769-3p, hsa-miR-4296, hsa-miR-373-5p, hsa-miR-3689a-3p, hsa-miR-4799-5p, hsa-miR-4722-5p, hsa-miR-4528, hsa-miR-6731-3p, hsa-miR-2052, hsa-miR-548y, hsa-miR-499a-5p,
hsa-miR-31-5p, hsa-miR-300, hsa-miR-6501-5p, hsa-miR-205-5p, hsa-miR-132-3p, hsa-miR-372-5p, hsa-miR-206, hsa-miR-4255, hsa-miR-34b-3p, hsa-miR-6826-3p, hsa-miR-144-3p, hsa-miR-6086, hsa-miR-548d-5p, hsa-miR-624-3p, hsa-miR-3148, hsa-miR-5702, hsa-miR-4666a-3p, hsa-miR-6832-3p, hsa-miR-30c-5p, hsa-miR-548az-5p, hsa-miR-4478, hsa-miR-223-5p, hsa-miR-190a-3p, hsa-miR-142-3p, hsa-miR-526b-3p,
hsa-miR-1343-3p, hsa-miR-122b-5p, hsa-miR-663b, hsa-miR-505-3p, hsa-miR-3688-5p, hsa-miR-631, hsa-miR-8066, hsa-miR-6779-5p, hsa-miR-181c-5p, hsa-miR-6883-5p, hsa-miR-7106-5p, hsa-let-7f-1-3p, hsa-miR-1228-3p, hsa-miR-548f-5p, hsa-miR-8055, hsa-let-7g-5p, hsa-miR-135b-5p, hsa-miR-216a-5p, hsa-miR-8485, hsa-miR-143-3p, hsa-miR-208b-3p, hsa-miR-324-5p, hsa-miR-128-3p, hsa-miR-4668-3p, hsa-miR-888-5p,
hsa-miR-3118, hsa-miR-6893-5p, hsa-miR-511-3p, hsa-miR-23a-3p, hsa-miR-885-5p, hsa-miR-548ay-5p, hsa-miR-548o-5p, hsa-miR-30a-5p, hsa-miR-376c-3p, hsa-miR-21-3p, hsa-miR-142-5p, hsa-miR-8063, hsa-miR-216a-3p, hsa-miR-548i, hsa-miR-299-3p, hsa-miR-379-5p, hsa-miR-520g-3p, hsa-miR-15b-5p, hsa-miR-3613-3p, hsa-miR-302a-5p, hsa-miR-4496, hsa-miR-208a-3p, hsa-miR-320c, hsa-miR-301b-3p, hsa-miR-4511,
hsa-miR-376a-3p, hsa-miR-125b-5p, hsa-miR-329-3p, hsa-miR-323a-3p, hsa-miR-548as-5p, hsa-miR-424-5p, hsa-miR-449a, hsa-miR-512-5p, hsa-miR-106a-5p, hsa-miR-3689b-3p, hsa-miR-548h-5p, hsa-miR-486-5p, hsa-miR-548av-3p, hsa-miR-483-3p, hsa-miR-6852-5p, hsa-let-7d-5p, hsa-miR-185-5p, hsa-miR-548ak, hsa-miR-4643, hsa-miR-4685-3p, hsa-miR-532-3p, hsa-miR-18a-5p, hsa-miR-657, hsa-miR-1266-3p, hsa-miR-548ad-5p,
hsa-miR-551b-5p, hsa-miR-1305, hsa-miR-3661, hsa-miR-548au-3p, hsa-miR-939-3p, hsa-miR-98-3p, hsa-miR-6721-5p, hsa-miR-4480, hsa-miR-519a-3p, hsa-miR-484, hsa-miR-30c-1-3p, hsa-miR-6072, hsa-miR-32-5p, hsa-miR-548b-5p, hsa-miR-203a-3p, hsa-miR-548au-5p, hsa-miR-1226-3p, hsa-miR-331-3p, hsa-miR-27a-3p, hsa-miR-3689c, hsa-miR-212-3p, hsa-miR-573, hsa-miR-183-3p, hsa-miR-574-5p, hsa-miR-1283,
hsa-miR-214-3p, hsa-miR-607, hsa-miR-548bb-5p, hsa-miR-374a-3p, hsa-miR-644a, hsa-miR-548av-5p, hsa-miR-548aj-5p, hsa-let-7f-2-3p, hsa-miR-8062, hsa-miR-154-5p, hsa-miR-34c-5p, hsa-miR-425-5p, hsa-miR-6892-3p, hsa-miR-5011-5p, hsa-miR-183-5p, hsa-miR-559, hsa-miR-548a-5p, hsa-miR-130a-3p, hsa-miR-101-3p, hsa-miR-6715b-3p, hsa-miR-3927-3p, hsa-miR-548j-5p, hsa-miR-3153, hsa-miR-744-5p, hsa-miR-3162-3p,
hsa-miR-3117-3p, hsa-miR-3617-5p, hsa-miR-3616-5p, hsa-miR-2115-3p, hsa-miR-519c-3p, hsa-miR-708-5p, hsa-miR-15a-5p, hsa-miR-891a-3p, hsa-miR-8083, hsa-miR-548a-3p, hsa-miR-421, hsa-miR-374b-3p, hsa-miR-3692-3p, hsa-miR-4775, hsa-miR-3666, hsa-miR-34a-5p, hsa-miR-6867-5p, hsa-miR-92a-3p, hsa-miR-875-5p, hsa-miR-548aw, hsa-miR-6884-5p, hsa-miR-195-5p, hsa-miR-3529-5p, hsa-miR-548ar-5p, hsa-miR-548am-5p,
hsa-miR-466, hsa-miR-1238-3p, hsa-miR-188-5p, hsa-miR-8076, hsa-miR-4295, hsa-miR-92b-3p, hsa-miR-4789-5p, hsa-miR-222-3p, hsa-miR-211-5p, hsa-miR-122b-3p, hsa-miR-548ae-5p, hsa-miR-103a-3p, hsa-miR-887-5p, hsa-miR-4252, hsa-miR-933, hsa-miR-4768-3p, hsa-miR-1304-5p, hsa-miR-675-3p, hsa-miR-6783-3p, hsa-miR-3529-3p, hsa-miR-30b-3p, hsa-miR-545-3p, hsa-miR-655-5p, hsa-miR-106a-3p, hsa-miR-6888-3p,
hsa-miR-2278, hsa-miR-574-3p, hsa-miR-5585-3p, hsa-miR-6749-3p, hsa-miR-890, hsa-miR-503-3p, hsa-miR-16-5p, hsa-miR-335-5p, hsa-miR-544a, hsa-miR-26b-5p, hsa-miR-1273h-5p, hsa-miR-4290, hsa-miR-370-3p, hsa-miR-4736, hsa-miR-548w, hsa-miR-4524a-5p, hsa-miR-3144-3p, hsa-miR-3133, hsa-miR-4646-5p, hsa-miR-485-5p, hsa-miR-4728-5p, hsa-miR-7160-5p, hsa-miR-200a-5p, hsa-miR-4668-5p, hsa-miR-766-5p,
hsa-miR-1827, hsa-miR-616-5p, hsa-let-7c-5p, hsa-miR-6831-5p, hsa-miR-7856-5p, hsa-miR-7152-5p, hsa-miR-193b-3p, hsa-miR-106b-5p, hsa-miR-4477a, hsa-miR-519b-3p, hsa-miR-4757-5p, hsa-miR-646, hsa-miR-134-5p, hsa-miR-548c-5p, hsa-miR-23b-5p, hsa-miR-548c-3p, hsa-miR-146a-5p, hsa-miR-204-5p, hsa-miR-937-5p, hsa-miR-3681-3p, hsa-miR-200b-3p, hsa-miR-200a-3p, hsa-miR-2276-5p, hsa-miR-19b-3p, hsa-miR-548t-5p,
hsa-miR-6733-5p, hsa-miR-362-3p, hsa-miR-5010-3p, hsa-miR-548k, hsa-miR-670-3p, hsa-miR-30b-5p, hsa-miR-320a-3p, hsa-miR-6891-3p, hsa-miR-145-5p, hsa-miR-192-3p, hsa-miR-218-5p, hsa-miR-510-5p, hsa-miR-548g-5p, hsa-miR-582-3p, hsa-miR-4789-3p, hsa-miR-6887-3p, hsa-miR-6501-3p, hsa-miR-6820-3p, hsa-miR-3658, hsa-miR-590-5p, hsa-miR-6780a-5p, hsa-miR-606, hsa-miR-548ab, hsa-miR-148a-3p, hsa-miR-4469,
hsa-miR-27b-3p, hsa-let-7a-3p, hsa-miR-4501, hsa-miR-377-5p, hsa-miR-6742-3p, hsa-miR-940, hsa-miR-5089-3p, hsa-miR-548aq-5p, hsa-miR-4265, hsa-miR-371a-5p, hsa-miR-495-5p, hsa-miR-641, hsa-miR-595, hsa-miR-361-5p, hsa-miR-26a-5p, hsa-miR-155-5p, hsa-miR-182-5p, hsa-miR-4474-3p, hsa-miR-6808-5p, hsa-miR-145-3p, hsa-miR-1324, hsa-miR-8054, hsa-miR-519d-3p, hsa-miR-616-3p, hsa-miR-150-3p,
hsa-miR-371b-5p, hsa-miR-506-5p, hsa-miR-1277-5p, hsa-miR-3929, hsa-let-7f-5p, hsa-miR-520h, hsa-miR-3164, hsa-miR-6735-3p, hsa-miR-3664-3p, hsa-miR-4524b-5p, hsa-miR-20b-5p, hsa-miR-642a-5p, hsa-miR-6785-5p, hsa-miR-4322, hsa-miR-665, hsa-miR-548x-5p, hsa-miR-548g-3p, hsa-miR-4766-3p, hsa-miR-17-5p, hsa-miR-329-5p, hsa-miR-4691-5p, hsa-miR-548ap-5p, hsa-miR-5680, hsa-miR-381-3p, hsa-miR-4502,
hsa-miR-1246, hsa-miR-7108-5p, hsa-miR-34b-5p, hsa-miR-5582-3p, hsa-miR-301a-3p, hsa-miR-503-5p, hsa-miR-19a-3p, hsa-miR-2113, hsa-miR-548p, hsa-miR-4649-3p, hsa-miR-144-5p, hsa-miR-135a-5p, hsa-miR-1267, hsa-miR-877-3p, hsa-miR-3973, hsa-miR-375-3p, hsa-miR-6838-5p, hsa-miR-452-5p, hsa-miR-30d-5p, hsa-miR-1185-1-3p, hsa-miR-653-5p, hsa-miR-130b-3p, hsa-miR-497-5p, hsa-miR-6889-3p, hsa-miR-33a-3p,
hsa-miR-204-3p, hsa-miR-1260b, hsa-miR-1244, hsa-miR-3659, hsa-miR-548l, hsa-miR-652-3p, hsa-miR-186-5p, hsa-miR-6788-5p, hsa-miR-7849-3p, hsa-miR-202-5p, hsa-miR-1185-2-3p, hsa-miR-5586-3p, hsa-miR-491-5p, hsa-miR-6739-5p, hsa-miR-18b-5p, hsa-miR-5690, hsa-miR-25-3p, hsa-let-7b-5p, hsa-miR-6744-3p, hsa-miR-6799-5p, hsa-miR-4783-5p, hsa-miR-221-3p, hsa-miR-4742-3p, hsa-miR-4795-5p, hsa-miR-4433a-3p,
hsa-miR-1468-3p, hsa-miR-18a-3p, hsa-miR-6792-3p, hsa-miR-454-3p, hsa-miR-449b-5p, hsa-miR-20a-5p, hsa-miR-199a-5p, hsa-miR-3124-3p, hsa-miR-196a-3p, hsa-miR-34c-3p, hsa-miR-3156-5p, hsa-miR-124-3p, hsa-miR-6715a-3p, hsa-miR-6795-3p, hsa-miR-5701, hsa-miR-93-5p, hsa-miR-140-5p, hsa-miR-4279, hsa-miR-944, hsa-miR-34a-3p, hsa-miR-6881-3p, hsa-miR-29b-1-5p, hsa-miR-217-5p, hsa-miR-125a-5p
